Organism: Mus musculus
Source: Gene Ontology annotations (part 1 of 2)
Aspect: cellular component
Evidence codes: EXP inferred from experiment; IBA biological aspect of ancestor; IDA direct assay; IEA electronic annotation; IMP mutant phenotype; IPI physical interaction; ISA sequence alignment; ISO sequence orthology; ISS sequence or structural similarity; NAS non-traceable author statement; TAS traceable author statement

Genes annotated directly (236):
- Trpv4: located in, EXP PMID:14691263; EXP PMID:16571723; EXP PMID:16627472; EXP PMID:24509911; 2 more
- Cfap126: located in, IDA PMID:25296022; IEA
- Hip1r: located in, IDA (part of parietal cell; part of gastric gland) PMID:18535670
- Slc30a6 (solute carrier family 30 (zinc transporter), member 6): located in, IDA PMID:17101726; IEA
- Kncn (kinocilin): is active in, IBA | located in, IDA (part of auditory hair cell; part of organ of Corti) PMID:15855039
- Erbb3: located in, IDA (part of early embryonic cell (metazoa); part of trophectoderm) PMID:15306553
- Mreg: located in, EXP PMID:17260955; IEA
- Abcb1a: is active in, IDA PMID:23298861; IBA | located in, IDA PMID:8898203; IEA; ISO
- Slc26a9: located in, IDA PMID:15800055; ISO
- Aqp8: located in, IDA PMID:15859952; IEA; ISO
- Adcy10: located in, IDA PMID:17959750
- Pard6b (par-6 family cell polarity regulator beta): is active in, IBA | located in, IDA (part of 8-cell stage embryo) PMID:22333836
- Scnn1a: is active in, ISS; ISO | located in, ISS; IEA; ISO
- Slc6a20b: is active in, IBA | located in, IDA PMID:16174864; IEA; ISO
- Ctsl (cathepsin L): located in, EXP PMID:12782676; IEA
- Slc22a5: is active in, ISO | located in, EXP PMID:15523054; IDA (part of intestinal epithelial cell) PMID:20722056; IEA; ISO
- Atp1b2: located in, IDA PMID:21705333; ISO; IEA
- Kcnq1: is active in, IDA PMID:11223304 | located in, IDA (part of strial marginal cell; part of stria vascularis) PMID:16901941; IDA PMID:24595108; IEA
- Slc12a3: is active in, IBA | located in, IDA (part of epithelial cell) PMID:11423561; IDA PMID:12388412; IDA (part of distal convoluted tubule) PMID:21397062; IDA (part of loop of Henle distal straight tubule) PMID:21397062; 3 more
- Mal: is active in, IDA PMID:11032882; IBA | located in, IEA
- Slc9a4: located in, EXP PMID:12493726; IEA
- Ctsk: located in, EXP PMID:12782676; IEA; ISO
- Lrp2: is active in, IBA | located in, IDA (part of endodermal cell; part of primitive endoderm) PMID:15616221; IDA (part of endodermal cell; part of parietal endoderm) PMID:15616221; IDA (part of trophectodermal cell; part of trophectoderm) PMID:15616221; EXP PMID:16143106; 8 more
- Msn: located in, IDA (part of tracheal epithelial cell) PMID:14625387; EXP PMID:9856983; IEA; ISO
- Dram2: located in, IDA PMID:25983245; IEA
- Cldn25 (claudin 25): located in, IDA PMID:21276448
- Cftr: is active in, IBA | located in, IDA PMID:16537650; EXP PMID:20231442; IDA PMID:21884936; IEA; 1 more
- Ush2a: located in, IDA (part of eye photoreceptor cell; part of retina) PMID:17360538; IEA
- Hpn: located in, EXP PMID:26673890; IEA; ISO
- Gpihbp1: located in, IDA PMID:20620994; IEA
- Ocln: is active in, IBA | located in, IDA (part of luminal epithelial cell of mammary gland) PMID:20089884; ISO
- Slc22a19: located in, EXP PMID:15068970; EXP PMID:16150593; IEA; ISO
- Slc2a9: located in, IDA PMID:25100214; IEA; ISO
- Mpp3: located in, IDA PMID:23658188; IDA (part of UBERON:0000636) PMID:23893895; IEA; ISO
- Lrrc15: is active in, IEA; ISO
- Clic5: located in, EXP PMID:17021174; IEA; ISO
- Tjp3: located in, IDA (part of intestinal epithelial cell; part of intestine epithelium) PMID:14622136
- Mpdz: located in, IDA PMID:17397395; IEA; ISO
- Iqgap1: located in, IDA PMID:35601831; IEA; ISO
- Atp6v1e1: located in, IDA (part of epithelial cell; part of medullary collecting duct) PMID:11423561; IDA PMID:16177003; IDA PMID:18667600; EXP PMID:29993276; 2 more
- Umod: is active in, IBA | located in, IDA (part of distal convoluted tubule) PMID:21397062; IDA (part of loop of Henle distal straight tubule) PMID:21397062; EXP PMID:26673890; IDA PMID:30007527; 4 more
- Slc39a10: located in, IDA PMID:30520657; IEA; ISO
- Prom2: is active in, IBA | located in, IEA
- Fzd6: located in, EXP PMID:16495441; IDA (part of ciliated epithelial cell; part of middle ear) PMID:25393619; IEA
- Ptprh: located in, EXP PMID:19170756; EXP PMID:26195794; IEA
- Slc39a14: located in, EXP PMID:18270315; ISS; IEA; ISO
- Slc12a2: is active in, IBA | located in, IDA PMID:12386165; IDA PMID:21705333; IEA; ISO
- Otog: located in, EXP PMID:11506947; EXP PMID:9405633; IEA
- Slc34a1: is active in, IBA | located in, IDA PMID:35428804; ISS; IEA; ISO
- Ezr: located in, IDA (part of tracheal epithelial cell) PMID:14625387; ISS; IEA; ISO
- Slc22a21: is active in, ISO | located in, ISO
- Slc5a1: is active in, IBA | located in, IDA PMID:1702069; IDA PMID:22124465; EXP PMID:28974690; IEA; 1 more
- Ripor2: located in, ISO; ISS; IEA
- Pdzk1: is active in, IBA | located in, ISO
- Slc26a11: located in, IDA PMID:21716257; IEA
- Slc5a2: located in, IDA PMID:20616166; IEA
- Myo1a: located in, IMP PMID:15758024; IDA PMID:9933937; IEA; ISO
- C1qtnf5: located in, IDA (part of pigmented ciliary epithelial cell; part of ciliary body) PMID:17122142; IDA (part of non-pigmented ciliary epithelial cell; part of ciliary body) PMID:17122142; IEA
- Abcc5: located in, IDA PMID:16361063; IEA; ISO
- Mtcl1 (microtubule crosslinking factor 1): located in, EXP PMID:23902687; IEA
- Slc9a8: located in, IDA PMID:23220221; IEA; ISO
- Nedd4l (neural precursor cell expressed, developmentally down-regulated gene 4-like): is active in, ISO
- Akr1a1: located in, IDA (part of hepatocyte; part of metanephros) PMID:15769935; IEA
- Rab18: located in, EXP PMID:7706395; IEA
- Fat1: is active in, IDA (part of columnar/cuboidal epithelial cell; part of lens epithelium) PMID:26114487
- Trpv5: located in, IDA PMID:12205031; EXP PMID:12660155; IEA; ISO
- Scnn1g: is active in, IEA; ISO | located in, ISS; IEA; ISO
- Slc17a2: is active in, IBA | located in, IDA PMID:25972451; IEA
- Stxbp3: located in, IDA PMID:18505797; ISO; IEA
- Kcnk1: located in, EXP PMID:12855359; IEA; ISO
- Slc6a18: located in, IDA PMID:19478081; IDA PMID:20377526; IEA
- Slc3a1: is active in, IPI with Slc7a13 PMID:26739563 | located in, IEA
- Cubn: located in, NAS PMID:14576052; EXP PMID:15342463; IDA (part of endodermal cell; part of primitive endoderm) PMID:15616221; IDA (part of endodermal cell; part of parietal endoderm) PMID:15616221; 4 more
- Cd300lg: located in, EXP PMID:16754720; IDA (part of capillary endothelium) PMID:16876123; IEA
- Muc17: is active in, IBA | located in, IDA (part of brush border epithelial cell; part of jejunum) PMID:11352827; IDA (part of enterocyte of epithelium of small intestine) PMID:17990980; ISO
- Amotl1: located in, IDA PMID:17397395
- Jag1: located in, IDA PMID:24715457
- Slc31a1: is active in, IBA | located in, IDA PMID:16950140; IDA PMID:20699218; IDA PMID:31002737; IEA; 1 more
- Lhfpl5: located in, IDA PMID:15905332
- Slc39a3 (solute carrier family 39 (zinc transporter), member 3): located in, IDA PMID:19458277; IEA
- Upk3a: located in, IDA (part of urethra epithelium) PMID:12388410; IDA PMID:8175808
- Cntfr: located in, ISO | part of, IEA
- Ceacam1: located in, EXP PMID:25908210; ISS; IEA; ISO
- Rhcg: is active in, IBA | located in, IDA PMID:12388412; IDA PMID:15798090; IDA PMID:19020613; IEA; 1 more
- Adgrg2: is active in, IMP PMID:15367682; ISO | located in, EXP PMID:12420295; ISS; IEA; ISO
- Slc22a3: located in, IDA PMID:15817714; ISS; IEA; ISO
- Aqp2 (aquaporin 2): is active in, IDA (part of renal principal cell; part of collecting duct) PMID:27402760; IBA | located in, IDA (part of collecting duct) PMID:10322639; IDA (part of epithelial cell; part of medullary collecting duct) PMID:11423561; IDA (part of epithelial cell; part of renal tubule epithelium) PMID:15550389; EXP PMID:16641094; 5 more
- Chrna7: located in, IDA (part of epithelial cell of lung; part of right lung epithelium) PMID:16033766; IDA (part of club cell; part of right lung epithelium) PMID:16033766
- Slc26a6: located in, EXP PMID:11459928; IDA PMID:11842009; IDA PMID:16141316; IDA PMID:17170027; 6 more
- Shroom4: is active in, IBA | located in, IDA (part of nervous system) PMID:17009331; IDA (part of renal tubule) PMID:17009331; IEA
- Gp2: is active in, IBA | located in, IDA (part of M cell of gut; part of Peyer's patch epithelium) PMID:19907495; IEA; ISO | part of, IEA
- Acy3: located in, IDA PMID:14656720; IEA; ISO
- Stx3: located in, IDA PMID:10469351; IDA PMID:18505797; IEA; ISO
- Itpk1: located in, IDA PMID:16537650
- Emp2: located in, IDA (part of luminal cell of prostate epithelium) PMID:16216233; IDA PMID:18400107; IEA
- Slc34a2: is active in, IBA | located in, IDA PMID:11706048; IDA PMID:12121891; IDA PMID:12773415; IDA PMID:15701623; 6 more
- Atp1a1: located in, IDA PMID:21705333; IEA; ISO
- Anxa13: located in, EXP PMID:30610115; IEA; ISO
- Slc9a3: located in, IDA PMID:12169661; ISS; IEA; ISO
- Dll1: located in, IDA PMID:24715457; IEA
- Slc14a2: located in, IDA PMID:12217874; IEA; ISO
- Scrib: is active in, TAS (part of columnar/cuboidal epithelial cell; part of lens epithelium) PMID:26114487
- Slc12a1: is active in, IBA; ISO | located in, IDA (part of loop of Henle) PMID:11423561; IDA (part of epithelial cell; part of renal tubule epithelium) PMID:15550389; IDA PMID:29993276; IEA; 1 more
- Mal2: is active in, IBA | located in, IEA
- Abcc2: is active in, IBA; ISO | located in, IDA PMID:12951053; ISS; IEA; ISO
- Slc5a8: is active in, IDA PMID:17245649 | located in, TAS PMID:15322102; EXP PMID:17099289; IDA PMID:17245649; IDA PMID:30604288; 2 more
- Slc2a2: located in, IDA (part of yolk sac) PMID:19841136; ISO
- Slc29a4: located in, IDA PMID:23255610; IDA (part of brain microvascular endothelial cell) PMID:26376205; IEA; ISO
- Rab17: located in, IDA PMID:8486736
- Slc6a19: located in, IDA PMID:18424768; IEA; ISO
- Ptpro: located in, IDA (part of podocyte) PMID:20633639
- Atp8b1: located in, EXP PMID:26416959; IEA; ISO
- Ano1 (anoctamin 1, calcium activated chloride channel): located in, EXP PMID:18585372; IDA (part of nasopharyngeal epithelial cell; part of olfactory gland) PMID:21516098; EXP PMID:22075693; EXP PMID:24913262; 5 more
- Sptbn2: located in, IDA PMID:21705333
- Plet1 (placenta expressed transcript 1): is active in, IBA | located in, IDA PMID:20130590; IEA
- Septin7: colocalizes with, ISS
- Slc38a3: located in, IDA (part of choroid plexus epithelial cell) PMID:32046769
- Nherf2: is active in, IBA | located in, IDA PMID:12169661; IEA; ISO
- Slc22a12: located in, EXP PMID:14747372; ISS; IEA; ISO
- Myo7a: located in, IDA PMID:9620764
- Abcg5: is active in, IBA | located in, IDA PMID:12208867; IMP PMID:14504269; EXP PMID:15040800; IDA PMID:16867993; 3 more
- Fn1: located in, IDA PMID:10742111
- Otoa: located in, IDA (part of inner ear) PMID:11972037; IEA
- Anxa4: located in, ISA PMID:11923205
- Shroom2: is active in, IBA | located in, IDA PMID:16684770; IEA; ISS PMID:16987870
- Slc34a3: is active in, IBA | located in, IDA PMID:12690469; IEA; ISO
- S100g: located in, IDA PMID:12205031
- Amn: is active in, IBA | located in, NAS PMID:14576052; EXP PMID:15342463; IEA; ISO
- Cldn24: located in, IDA PMID:21276448
- Slc22a2: located in, IDA (part of brain microvascular endothelial cell) PMID:20477935; ISS; IEA; ISO
- Ptprq: located in, IDA PMID:24285636; IEA
- Slc6a14: located in, IDA PMID:11447016; IEA
- Slc4a7: is active in, IBA | located in, IDA PMID:16144965; IDA PMID:21705333; ISS; IEA; 1 more
- Atp6v1b1 (ATPase, H+ transporting, lysosomal V1 subunit B1): is active in, IBA | located in, IDA PMID:16077082; IDA PMID:16144965; IDA (part of epithelial cell) PMID:17392376; IDA (part of olfactory epithelial cell) PMID:18667600; 5 more
- Upk1b: located in, IDA PMID:8175808
- Prom1: is active in, IBA | located in, IDA (part of neurecto-epithelial cell) PMID:16892058; IDA (part of epithelial cell) PMID:17109118; IEA
- Asic5: is active in, ISS; ISO; IEA | located in, ISS; IEA
- Cdh2: located in, IDA (part of neural stem cell; part of cerebral cortex) PMID:21947081
- Slc1a1: is active in, IDA PMID:26739563 | located in, ISS; IEA; ISO
- Muc1: is active in, IBA | located in, IDA (part of duct epithelial cell; part of dorsal pancreatic duct of pancreas body) PMID:16472605; IDA (part of duct epithelial cell; part of ventral pancreatic duct) PMID:16472605; IDA (part of duct epithelial cell; part of dorsal pancreatic duct of pancreas tail) PMID:16472605; IEA; 1 more
- Hax1: is active in, IBA | located in, ISO; IEA
- Slc26a4: located in, IDA PMID:11274445; IDA PMID:11459928; IDA PMID:12388412; IDA PMID:15385584; 5 more
- Scnn1b: is active in, IEA; ISO | located in, ISS; IEA; ISO
- Dstyk: located in, IDA PMID:23862974; IEA; ISO
- Ptk2: located in, IDA PMID:10742111; ISO; IEA
- Slc19a1: is active in, IBA | located in, IDA (part of retinal pigment epithelial cell) PMID:10787414; IEA; ISO
- Abcc4: located in, IDA PMID:15314169; IEA; ISO
- Slc9a1: located in, IDA PMID:21705333; ISO; IEA
- Crb1: located in, EXP PMID:11850625; IEA
- Erbb2: located in, IDA (part of early embryonic cell (metazoa); part of trophectoderm) PMID:15306553; ISO
- Tmem235: is active in, IBA | located in, IDA PMID:21276448; IEA
- Slc10a2: is active in, IBA | located in, IDA (part of ileum) PMID:23747249; ISO; IEA
- F2rl2: located in, IDA (part of neurecto-epithelial cell) PMID:16892058
- Atp6v0a4: located in, EXP PMID:11495928; EXP PMID:11498539; IDA PMID:15385584; IDA PMID:16177003; 3 more
- Slc5a3: located in, IDA PMID:24595108; IEA
- Abca7: located in, IDA (part of renal proximal tubule) PMID:15520449
- Atp6v1a: located in, IDA PMID:18667600
- Pals1: located in, EXP PMID:26404741; EXP PMID:26657772; IEA; ISO
- Crb3: is active in, IDA (part of enterocyte) PMID:14718572; IEA | located in, ISS; IEA; ISO; ISA PMID:12771187
- Cldn1: located in, IDA (part of luminal epithelial cell of mammary gland) PMID:20089884; ISO; IEA
- Dab2: located in, IDA (part of embryo) PMID:21146513
- Slc22a1: located in, IDA (part of brain microvascular endothelial cell) PMID:20477935; IDA PMID:23680637; IEA; ISO
- Abcb4: is active in, IBA | located in, EXP PMID:1381362; ISS; IEA; ISO
- Crb2: located in, IDA PMID:17920587; IDA PMID:20399730; IDA PMID:26496195; IDA PMID:27870829; 1 more
- Slc6a20a: is active in, IBA | located in, IDA PMID:16174864; IEA; ISO
- Slc22a7: located in, IDA PMID:16256982; IEA; ISO
- Slc47a1 (solute carrier family 47, member 1): located in, EXP PMID:16330770; EXP PMID:16641166; IEA; ISO
- Atp6v0d2: located in, ISS; ISO; IEA
- Slc9b2: located in, IDA PMID:27909897; IEA
- Upk1a: located in, IDA PMID:8175808
- Anxa1: located in, IDA PMID:17384087; IDA PMID:18802107; IEA
- Slc9a2: located in, IDA PMID:21900251; IEA; ISO
- Abcg8: located in, IDA PMID:12208867; IMP PMID:14504269; IDA PMID:16867993; EXP PMID:18402465; 2 more
- Prkci: located in, IDA (part of neurecto-epithelial cell) PMID:16892058; IEA
- Rab27a: is active in, IBA | located in, ISO; IEA
- Gja1: located in, IDA PMID:29366904; IDA (part of lens epithelial cell) PMID:9620080
- Ceacam20: located in, IDA PMID:25908210; IDA PMID:26195794; IEA
- Kl: located in, EXP PMID:15665504; IEA
- Pakap: located in, EXP PMID:9497389; IEA
- Atp6v1g1: located in, EXP PMID:29993276; IEA; ISO
- Upk2: located in, IDA PMID:8175808
- Amotl2: located in, IDA PMID:17397395
- Adrb2: located in, IDA (part of tracheal epithelial cell; part of trachea) PMID:14625387
- Vcam1: located in, IDA (part of mesothelial cell; part of allantois) PMID:30236446
- Abcg2: is active in, IDA PMID:23298861; IBA | located in, IDA PMID:12429862; IEA; ISO
- Slc22a4: located in, IDA PMID:15832501; IDA PMID:20601551; IEA; ISO
- Cd36: located in, EXP PMID:16276419; EXP PMID:21610069; IEA; ISO
- Adcy8: located in, IDA PMID:14585998; IEA
- Cnksr3: located in, EXP PMID:22851176; IEA; ISO
- Slc39a4: located in, IDA PMID:12801924; IDA (part of enterocyte) PMID:15358787; EXP PMID:18020946; IDA PMID:18936158; 2 more
- Slc24a4: is active in, IDA (part of ameloblast; part of tooth enamel organ) PMID:27752731 | located in, IDA (part of ameloblast) PMID:26403673
- Slc2a5: located in, IDA PMID:18496516; EXP PMID:19091748; IDA PMID:26071406; IEA
- Vangl2: located in, IDA (part of cochlear outer hair cell; part of organ of Corti) PMID:16687519; IDA (part of auditory epithelial cell; part of utricle) PMID:16687519
- Kcne2: located in, IDA PMID:24595108; IEA
- Epcam: located in, IEA; ISS PMID:18025791
- Notch1: located in, IDA PMID:24715457
- Mlc1: located in, IDA (part of Bergmann glial cell) PMID:15367490
- Slc5a10: located in, EXP PMID:23451068; IEA
- Cldnd1: located in, IDA PMID:21276448
- Kcne1: is active in, IDA PMID:11223304 | located in, IDA PMID:11223304; IDA (part of strial marginal cell; part of stria vascularis) PMID:16901941; ISS; IEA; 1 more
- Atp2b2: located in, IDA (part of epithelial cell; part of mammary gland) PMID:17823248; ISS; IEA; ISO
- Pip: located in, IDA (part of lacrimal gland) PMID:18696337

GO term: apical plasma membrane
The region of the plasma membrane located at the apical end of the cell.
Identifier: GO:0016324
Parent terms: is a plasma membrane region; part of apical part of cell
Child terms with annotated genes: brush border membrane (85); intracellular canaliculus (5); external side of apical plasma membrane (6); cytoplasmic side of apical plasma membrane (1); apical plasma membrane urothelial plaque (4); hinge region between urothelial plaques of apical plasma membrane (1)
